Organism: Rattus norvegicus
Source: Gene Ontology annotations
Aspect: biological process
Evidence codes: ISO sequence orthology

Genes annotated directly (1):
- Tmem184a (transmembrane protein 184A): acts upstream of or within, ISO

Further genes annotated to more specific terms (2):
Map3k4, Sox9

GO term: germ-line sex determination
The determination of sex and sexual phenotype in an organism's germ line.
Identifier: GO:0018992
Parent terms: is a sex determination; part of multicellular organism development
Child terms with annotated genes: primary sex determination, germ-line (2); male germ-line sex determination (2)
